# Generalized arterial tortuosity

Organism: Homo sapiens
Source: Human Phenotype Ontology gene annotations

Abnormal tortuous (i.e., twisted) form of arteries affecting most or all arteries.

Genes with this phenotype in their diseases (3):
- EFEMP2 (EGF-like fibulin extracellular matrix protein 2): cutis laxa, autosomal recessive, type 1B (OMIM:614437, 1/1)
- SLC2A10 (solute carrier family 2 member 10): arterial tortuosity syndrome (OMIM:208050, 15/15)
- TGFBR2 (transforming growth factor beta receptor 2): Loeys-Dietz syndrome 2 (OMIM:610168)

Identifier: HP:0004955
Synonyms: Generalised arterial tortuosity; Generalised twisted arteries; Generalized twisted arteries
Parent terms: is a Arterial tortuosity
